regulation of protein localization to mitochondrion
Gallus gallus, Gene Ontology annotations

Any process that modulates the frequency, rate or extent of protein localization to mitochondrion.

Identifier: GO:1903747
Parent terms: is a regulation of protein localization
Regulates: regulates protein localization to mitochondrion
Child terms with annotated genes: negative regulation of protein localization to mitochondrion (4); positive regulation of protein localization to mitochondrion (1)
Aspect: biological process
Evidence codes: IEA electronic annotation

Genes annotated directly (3):
- PARL (presenilin associated rhomboid like): involved in, IEA
- PINK1 (PTEN induced putative kinase 1): involved in, IEA
- SREBF1 (sterol regulatory element binding transcription factor 1): involved in, IEA

Further genes annotated to more specific terms (5):
BAG4, DNAJA1, FBXW7, LRRK2, SIAH3
